GO term: glomerular basement membrane development
Species: Sus scrofa
Database: Gene Ontology annotations
Description: The process whose specific outcome is the progression of the glomerular basement membrane over time, from its formation to the mature structure. The glomerular basement membrane is the basal laminal portion of the glomerulus which performs the actual filtration.
Identifier: GO:0032836
Parent terms: is a extracellular matrix organization; is a anatomical structure development; part of glomerulus development
Aspect: biological process
Evidence codes: IBA biological aspect of ancestor; IEA electronic annotation; ISS sequence or structural similarity

Genes annotated directly (2):
- COL4A4 (collagen type IV alpha 4 chain): involved in, IBA; IEA
- WT1 (WT1 transcription factor): involved in, IEA; ISS

Genes annotated directly: involved in, IEA (5):
COL4A3, SULF1, NPHS1, MYO1E, SULF2
